Relations of Homo sapiens E2F4 in curated interaction databases, through Pathway Commons (part 2 of 2)

E2F4 interacts with MRPL43 (BioGRID) [PMID 35253629]; MRPL46 (BioGRID) [PMID 35253629]; MRPL50 (BioGRID) [PMID 35253629]; MRPS14 (BioGRID) [PMID 35253629]; MRPS35 (BioGRID) [PMID 35253629]; MRTO4 (BioGRID) [PMID 35253629]; MSH2 (BIND) [PMID 11799067, 15525513, 15782160]; MSH6 (BIND) [PMID 11799067, 15525513, 15782160]; MSN (BioGRID) [PMID 35253629]; MSX2 (BIND) [PMID 11799067, 15525513, 15706352, 15782160]; MT1G (BIND) [PMID 15735762]; MT2A (BIND) [PMID 11799067, 15525513, 15782160]; MT3 (BIND) [PMID 11799067, 15525513, 15782160]; MTA2 (BioGRID) [PMID 35253629]; MTAP (BIND) [PMID 11799067, 15525513, 15782160]; MTCH2 (BioGRID) [PMID 35253629]; MTCP1 (BIND) [PMID 11799066, 11799067, 15525513, 15782160]; MTHFD1 (BIND) [PMID 11799066]; MTMR1 (BIND) [PMID 11799066, 11799067, 15525513, 15782160]; MTO1 (BIND) [PMID 11799066, 11799067, 15525513, 15782160]; MTREX (BioGRID) [PMID 35253629]; MTUS1 (BIND) [PMID 11799067, 15525513, 15706352, 15782160]; MVP (BIND) [PMID 11799067, 15525513, 15782160]; MXI1 (BIND) [PMID 10766737, 11799067, 15525513, 15782160]; MYADM (BIND) [PMID 11799067, 15525513, 15782160].
E2F4 interacts with MYBBP1A (BioGRID) [PMID 35253629]; MYBL2 (BIND/IntAct) [PMID 10766737, 11799067, 15525513, 15782160, 17159899]; MYC (BIND) [PMID 7892279, 11799067, 12629508, 15525513, 15706352, 15782160]; MYCBP2 (BIND) [PMID 11799067, 15525513, 15782160]; MYDGF (BioGRID) [PMID 35253629]; MYLK (BioGRID) [PMID 35253629]; MYO1G (BioGRID) [PMID 35253629]; NAA35 (BIND) [PMID 11799067, 15525513, 15782160]; NAB2 (BIND) [PMID 11799066, 11799067, 15525513, 15782160]; NANS (BioGRID) [PMID 35253629]; NAP1L4 (BioGRID) [PMID 35253629]; NASP (BioGRID) [PMID 35253629]; NBR2 (BIND) [PMID 10766737, 11799066, 11799067, 15525513, 15782160]; NCAM1 (BIND) [PMID 11799067, 15525513, 15782160]; NCAM2 (BIND) [PMID 15525513, 15782160]; NCBP1 (BioGRID) [PMID 35253629]; NCBP2 (BioGRID) [PMID 35253629]; NCBP3 (BioGRID) [PMID 35253629]; NCOA4 (BIND) [PMID 10766737, 11799067, 15525513, 15782160]; NCOA5 (BioGRID) [PMID 35253629]; NCOR1 (BioGRID) [PMID 35253629]; NCOR2 (BIND/BioGRID) [PMID 11799066, 11799067, 15525513, 15782160, 22508987]; NDC80 (BIND) [PMID 11799066, 11799067, 15525513]; NDN (HPRD) [PMID 12198120]; NDUFA12 (BioGRID) [PMID 35253629].
E2F4 interacts with NDUFA3 (BIND) [PMID 11799067, 15525513, 15782160]; NDUFB6 (BIND) [PMID 11799067, 15525513, 15782160]; NDUFB9 (BioGRID) [PMID 35253629]; NDUFS7 (BioGRID) [PMID 35253629]; NDUFV1 (BioGRID) [PMID 35253629]; NEGR1 (BioGRID) [PMID 35253629]; NEK1 (BIND) [PMID 10766737, 11799067, 15525513, 15782160]; NEK8 (BIND) [PMID 10766737, 11799066, 11799067, 15525513, 15782160]; NEO1 (BIND) [PMID 11799066, 11799067, 15525513, 15782160]; NFATC2IP (BioGRID) [PMID 35253629]; NFIL3 (BIND) [PMID 11799067, 15525513, 15782160]; NFKB2 (BIND) [PMID 10766737, 11799067, 15525513, 15782160]; NFS1 (BIND) [PMID 10766737, 11799067, 15525513, 15782160]; NHERF2 (BioGRID) [PMID 35253629]; NIBAN2 (BioGRID) [PMID 35253629]; NID2 (BioGRID) [PMID 35253629]; NIFK (BioGRID) [PMID 35253629]; NKRF (BioGRID) [PMID 35253629]; NOC3L (BIND) [PMID 10766737, 11799067, 15525513, 15782160]; NOLC1 (HPRD) [PMID 8657117]; NOP56 (BIND/BioGRID) [PMID 10766737, 11799067, 15525513, 15782160, 35253629]; NOP58 (BioGRID) [PMID 35253629]; NOP9 (BioGRID) [PMID 35253629]; NPM1 (BIND) [PMID 11799067, 15525513, 15706352, 15782160]; NPRL3 (BIND) [PMID 11799067, 15525513, 15782160].
E2F4 interacts with NPY (BIND) [PMID 11799067, 15525513, 15782160]; NR2E3 (HPRD) [PMID 17255935]; NR2F6 (BIND) [PMID 11799067, 15525513, 15782160]; NR5A2 (BIND) [PMID 11799066, 11799067, 15525513, 15706352, 15782160, 15861133]; NRAS (BioGRID) [PMID 35253629]; NRIP1 (BIND) [PMID 15525513, 15782160]; NTS (BIND) [PMID 11799066, 11799067, 15525513, 15782160]; NUDT16L1 (BioGRID) [PMID 35253629]; NUP107 (BioGRID) [PMID 35253629]; NUP133 (BioGRID) [PMID 35253629]; NUP210 (BioGRID) [PMID 35253629]; NUP214 (BioGRID) [PMID 35253629]; NUP43 (BioGRID) [PMID 35253629]; NUP98 (BIND) [PMID 11799067, 15525513, 15782160]; NUPR1 (BIND) [PMID 11799067, 15525513, 15782160]; NUSAP1 (BIND) [PMID 11799066]; NXF1 (BioGRID) [PMID 22658674, 35253629]; OAS3 (BioGRID) [PMID 35253629]; OAZ1 (BIND) [PMID 11799067, 15525513, 15782160]; OCA2 (BIND) [PMID 11799066, 11799067, 15525513, 15782160]; OCIAD2 (BioGRID) [PMID 35253629]; OGFR (BioGRID) [PMID 35253629]; OIP5 (BIND) [PMID 11799066]; OSGEPL1 (BIND) [PMID 11799067, 15525513, 15782160]; OSTM1 (BIND) [PMID 11799066, 11799067, 15525513, 15782160].
E2F4 interacts with P4HA1 (BioGRID) [PMID 35253629]; P4HA2 (BIND) [PMID 11799067, 15525513, 15706352, 15782160]; PA2G4 (BioGRID) [PMID 35253629]; PALS1 (BioGRID) [PMID 35253629]; PAPPA (BIND) [PMID 11799067, 15525513, 15782160]; PARP1 (BIND) [PMID 11799066, 11799067, 15525513, 15706352, 15782160, 15861133]; PAXBP1 (BIND) [PMID 15525513, 15782160]; PBK (BIND) [PMID 11799067, 15525513, 15706352, 15782160]; PC (BIND) [PMID 11799067, 15525513, 15782160]; PCBP1 (BIND) [PMID 11799067, 15525513, 15782160]; PCBP2 (BioGRID) [PMID 35253629]; PCCA (BIND) [PMID 11799067, 15525513, 15782160]; PCDHGA7 (BIND) [PMID 11799067, 15525513, 15706352, 15782160]; PCGF6 (BioGRID) [PMID 24981860]; PCLO (BIND) [PMID 11799067, 15525513, 15782160]; PCM1 (IntAct/BioGRID) [PMID 21988832]; PCNP (BioGRID) [PMID 35253629]; PCSK1N (BIND) [PMID 11799066]; PDAP1 (BioGRID) [PMID 35253629]; PDCD11 (BioGRID) [PMID 35253629]; PDE10A (BIND) [PMID 11799066, 11799067, 15525513, 15782160]; PDGFA (BIND) [PMID 15782160]; PDGFC (BIND) [PMID 10766737, 11799067, 15525513, 15782160]; PDHB (BioGRID) [PMID 35253629]; PDIA4 (BioGRID) [PMID 35253629].
E2F4 interacts with PDLIM4 (BIND) [PMID 11799067, 15525513, 15706352, 15782160]; PDRG1 (BioGRID) [PMID 35253629]; PEG10 (BIND) [PMID 11799067, 15525513, 15782160]; PELI2 (BIND) [PMID 11799067, 15525513, 15706352, 15782160]; PENK (BIND) [PMID 11799067, 15525513, 15706352, 15782160]; PEX11B (BIND) [PMID 15782160]; PEX14 (BioGRID) [PMID 35253629]; PEX19 (BIND) [PMID 11799066, 11799067, 15525513, 15706352, 15782160, 15861133]; PFDN1 (BioGRID) [PMID 35253629]; PFDN5 (BIND) [PMID 11799066, 11799067, 15525513, 15782160]; PFDN6 (BioGRID) [PMID 35253629]; PFKP (BIND) [PMID 10766737, 11799067, 15525513, 15782160]; PGAP6 (BIND) [PMID 11799067, 15525513, 15782160]; PGRMC1 (BIND) [PMID 11799066]; PHLDB2 (BioGRID) [PMID 35253629]; PI4KB (BIND) [PMID 11799066, 11799067, 15525513, 15706352, 15782160, 15861133]; PIK3AP1 (BIND) [PMID 10766737, 11799067, 15525513, 15782160]; PIK3R5 (BIND) [PMID 10766737, 11799066, 11799067, 15525513, 15782160]; PIN1 (BIND/IntAct/BioGRID) [PMID 11799067, 15525513, 15782160, 32296183]; PINK1 (BIND) [PMID 11799066, 11799067, 15525513, 15706352, 15782160, 15861133]; PIP5K1A (BIND) [PMID 11799066, 11799067, 15525513, 15706352, 15782160, 15861133]; PIP5K1B (BIND) [PMID 11799067, 15525513, 15782160]; PISD (BIND) [PMID 11799066, 11799067, 15525513, 15782160]; PKD1 (BIND) [PMID 11799067, 15525513, 15782160]; PKD1L1 (BIND) [PMID 11799067, 15525513, 15782160].
E2F4 interacts with PKD2 (BIND) [PMID 10766737, 11799067, 15525513, 15782160]; PKDREJ (HPRD) [PMID 15017387]; PLAA (BIND) [PMID 11799067, 15525513, 15782160]; PLCB1 (BIND) [PMID 10766737, 11799067, 15525513, 15782160]; PLEKHB1 (BIND) [PMID 11799067, 15525513, 15782160]; PLOD1 (BioGRID) [PMID 35253629]; PLPP3 (BIND) [PMID 11799066, 11799067, 15525513, 15706352, 15782160, 15861133]; PLRG1 (BioGRID) [PMID 35253629]; PMAIP1 (BIND) [PMID 11799066, 11799067, 15525513]; PML (IntAct/BioGRID) [PMID 22002537]; PMS2 (BIND) [PMID 11799067, 15525513, 15782160]; PNKP (BIND) [PMID 11799067, 15525513, 15782160]; PNP (BIND) [PMID 11799067, 15525513, 15706352, 15782160]; PODXL (BioGRID) [PMID 35253629]; POGZ (BIND) [PMID 11799066, 11799067, 15525513, 15706352, 15782160, 15861133]; POLA1 (BIND) [PMID 11799066, 11799067, 15525513, 15782160]; POLR1C (BioGRID) [PMID 35253629]; POLR1D (IntAct/BioGRID) [PMID 21988832]; POLR1G (BioGRID) [PMID 35253629]; POLR2D (BioGRID) [PMID 35253629]; POLR3K (BIND) [PMID 11799067, 15525513, 15782160]; POMC (IntAct/BioGRID) [PMID 28514442, 33961781]; POP1 (BioGRID) [PMID 35253629]; POPDC2 (BIND) [PMID 10766737, 11799067, 15525513, 15782160]; POT1 (BIND) [PMID 11799067, 15525513, 15782160].
E2F4 interacts with POU4F3 (BIND) [PMID 11799067, 15525513, 15706352, 15782160]; PPA1 (BioGRID) [PMID 35253629]; PPARA (BIND) [PMID 11799066, 11799067, 15525513, 15782160]; PPIA (BIND) [PMID 11799067, 15525513, 15782160]; PPIE (BioGRID) [PMID 35253629]; PPIF (BioGRID) [PMID 35253629]; PPIL3 (BioGRID) [PMID 35253629]; PPIL4 (BioGRID) [PMID 35253629]; PPM1G (BioGRID) [PMID 35253629]; PPP1CB (BioGRID) [PMID 35253629]; PPP1R12B (BioGRID) [PMID 35253629]; PPP1R13B (BIND) [PMID 11799067, 15525513, 15706352, 15782160]; PPP1R13L (BioGRID) [PMID 35253629]; PPP2R1A (BioGRID) [PMID 35253629]; PRAF2 (BioGRID) [PMID 35253629]; PRCP (BIND) [PMID 11799067, 15525513, 15782160]; PRDX4 (BIND/BioGRID) [PMID 11799066, 11799067, 15525513, 15782160, 35253629]; PRDX6 (BioGRID) [PMID 35253629]; PRICKLE4 (BIND) [PMID 11799066, 11799067, 15525513, 15782160]; PRMT1 (BioGRID) [PMID 35253629]; PROS1 (BioGRID) [PMID 35253629]; PRP4K (BioGRID) [PMID 35253629]; PRPF19 (BioGRID) [PMID 35253629]; PRPF38A (BioGRID) [PMID 35253629]; PRPF4 (BioGRID) [PMID 35253629].
E2F4 interacts with PRPF6 (BioGRID) [PMID 35253629]; PRR20C (BIND) [PMID 11799067, 15525513, 15782160]; PRR20E (BIND) [PMID 11799067, 15525513, 15782160]; PRR3 (BioGRID) [PMID 35253629]; PRRC2B (BioGRID) [PMID 35253629]; PRSS8 (BIND) [PMID 11799067, 15525513, 15782160]; PSCA (BIND) [PMID 11799067, 15525513, 15706352, 15782160]; PSEN2 (BIND) [PMID 11799066, 11799067, 15525513, 15706352, 15782160, 15861133]; PSMA4 (BIND) [PMID 11799066, 11799067, 15525513, 15782160]; PSMB4 (BIND) [PMID 11799066, 11799067, 15525513, 15706352, 15782160, 15861133]; PSMC4 (BIND) [PMID 11799067, 15525513, 15782160]; PSMD4 (BIND) [PMID 11799066, 11799067, 15525513, 15706352, 15782160, 15861133]; PSMD5 (BIND) [PMID 11799067, 15525513, 15782160]; PSMG1 (BIND) [PMID 15525513, 15782160]; PSMG2 (BIND) [PMID 11799066, 11799067, 15525513]; PTBP3 (BioGRID) [PMID 35253629]; PTGES2 (BioGRID) [PMID 35253629]; PTGS1 (BioGRID) [PMID 35253629]; PTGS2 (BIND) [PMID 11799066, 11799067, 15525513, 15706352, 15782160, 15861133]; PTPA (BIND) [PMID 11799067, 15525513, 15782160]; PTPN1 (BIND) [PMID 10766737, 11799067, 15525513, 15782160]; PTPN13 (BIND) [PMID 10766737, 11799067, 15525513, 15782160]; PTPN14 (IntAct) [PMID 22810586]; PTPN4 (BIND) [PMID 11799067, 15525513, 15782160]; PTPRD (BIND) [PMID 11799067, 15525513, 15782160].
E2F4 interacts with PTPRG (BIND) [PMID 10766737, 11799067, 15525513, 15782160]; PTPRO (BioGRID) [PMID 35253629]; PUF60 (BioGRID) [PMID 35253629]; PUM1 (BioGRID) [PMID 35253629]; PVT1 (BIND) [PMID 11799067, 15525513, 15706352, 15782160]; PXK (BIND) [PMID 10766737, 11799067, 15525513, 15782160]; PYCR1 (BioGRID) [PMID 35253629]; PYGM (BIND) [PMID 11799067, 15525513, 15782160]; PYM1 (BioGRID) [PMID 35253629]; QPCTL (BIND) [PMID 11799067, 15525513, 15782160]; RAB10 (BioGRID) [PMID 35253629]; RAB34 (BIND) [PMID 10766737, 11799066, 11799067, 15525513, 15782160]; RAC1 (BioGRID) [PMID 35253629]; RACGAP1 (BioGRID) [PMID 35253629]; RACK1 (BioGRID) [PMID 35253629]; RAD50 (BIND/BioGRID) [PMID 11799067, 15525513, 15706352, 15782160, 35253629]; RAD54L (BIND) [PMID 11799066, 11799067, 15525513, 15706352, 15782160, 15861133]; RAI1 (BioGRID) [PMID 35253629]; RALY (BioGRID) [PMID 35253629]; RAMAC (BioGRID) [PMID 35253629]; RANGAP1 (BioGRID) [PMID 35253629]; RAP1B (BioGRID) [PMID 35253629]; RAP2C (BIND) [PMID 11799066, 11799067, 15525513, 15782160]; RARB (BIND) [PMID 10766737, 11799067, 15525513, 15782160]; RASAL1 (BIND) [PMID 11799066, 11799067, 15525513, 15782160].
E2F4 interacts with RASGRP2 (BIND) [PMID 11799067, 15525513, 15782160]; RB1 (IntAct/DIP/BioGRID/HPRD) [PMID 7958924, 8657117, 9380698, 9501179, 9858615, 10869426 and 7 more]; RBBP4 (BioGRID) [PMID 33961781]; RBBP5 (BIND) [PMID 11799066]; RBL1 (BIND/IntAct/DIP/BioGRID/HPRD) [PMID 7958924, 7958925, 8643455, 8657117, 8816797, 8832394 and 15 more]; RBL2 (BIND/IntAct/DIP/BioGRID/HPRD) [PMID 7892279, 8657117, 9121766, 9343408, 9858615, 10830731 and 13 more]; RBM10 (BioGRID) [PMID 35253629]; RBM15 (BioGRID) [PMID 35253629]; RBM25 (BioGRID) [PMID 35253629]; RBM39 (BIND/BioGRID) [PMID 10766737, 11799067, 15525513, 15782160, 35253629]; RBMS3 (BIND) [PMID 10766737, 11799067, 15525513, 15782160]; RBSN (BIND) [PMID 10766737, 11799067, 15525513, 15782160]; RCN3 (BioGRID) [PMID 35253629]; RELA (BIND) [PMID 11799067, 15525513, 15782160]; RET (BIND/BioGRID) [PMID 10766737, 11799067, 15525513, 15782160, 21988832]; RFC1 (BIND/BioGRID) [PMID 10766737, 11799067, 15525513, 15782160, 35253629]; RFC2 (BioGRID) [PMID 35253629]; RFLNB (BioGRID) [PMID 35253629]; RFX5 (BIND) [PMID 11799066, 11799067, 15525513, 15706352, 15782160, 15861133]; RFXAP (BIND) [PMID 11799067, 15525513, 15782160]; RGS4 (BIND) [PMID 11799066, 11799067, 15525513, 15706352, 15782160, 15861133]; RHBDF1 (BIND) [PMID 11799067, 15525513, 15782160]; RHOBTB3 (BIND) [PMID 11799067, 15525513, 15706352, 15782160]; RIC1 (BIND) [PMID 11799067, 15525513, 15782160]; RIGI (BioGRID) [PMID 32513696].
E2F4 interacts with RIOK1 (BIND) [PMID 11799066, 11799067, 15525513, 15782160]; RIOK3 (BIND) [PMID 11799066, 11799067, 15525513]; RIT2 (BIND) [PMID 11799066, 11799067, 15525513]; RNF144A (BioGRID) [PMID 12411495]; RNGTT (BIND) [PMID 11799066, 11799067, 15525513, 15782160]; RPA3 (BIND/BioGRID) [PMID 11799066, 35253629]; RPF1 (BioGRID) [PMID 35253629]; RPL10 (BIND) [PMID 11799066, 11799067, 15525513, 15782160]; RPL18A (BioGRID) [PMID 35253629]; RPL21 (BioGRID) [PMID 35253629]; RPL23A (BIND) [PMID 10766737, 11799067, 15525513, 15782160]; RPL29 (BioGRID) [PMID 35253629]; RPL39 (BIND) [PMID 11799066, 11799067, 15525513, 15782160]; RPRM (BIND) [PMID 11799067, 15525513, 15782160]; RPS10 (BioGRID) [PMID 35253629]; RPS16 (BIND/BioGRID) [PMID 11799066, 35253629]; RPS17 (BioGRID) [PMID 35253629]; RPS25 (BioGRID) [PMID 35253629]; RPS5 (BioGRID) [PMID 35253629]; RPS9 (BIND) [PMID 11799067, 15525513, 15782160]; RRM1 (BIND) [PMID 11799067, 15525513, 15782160]; RRM2B (BIND) [PMID 11799067, 15525513, 15706352, 15782160]; RRP1 (BioGRID) [PMID 35253629]; RRP15 (BioGRID) [PMID 35253629]; RRS1 (BioGRID) [PMID 35253629].
E2F4 interacts with RTN4 (BioGRID) [PMID 35253629]; RYBP (BioGRID) [PMID 12411495]; S100A4 (BIND) [PMID 11799066, 11799067, 15525513, 15706352, 15782160, 15861133]; SAE1 (BioGRID) [PMID 35253629]; SAFB2 (BioGRID) [PMID 35253629]; SAMD13 (BIND) [PMID 11799066, 11799067, 15525513, 15706352, 15782160, 15861133]; SAP18 (BioGRID) [PMID 35253629]; SARNP (BioGRID) [PMID 35253629]; SARS2 (BIND/BioGRID) [PMID 11799067, 15525513, 15782160, 35253629]; SART1 (BioGRID) [PMID 35253629]; SCAF8 (BioGRID) [PMID 35253629]; SCARA5 (BIND) [PMID 11799067, 15525513, 15706352, 15782160]; SCHIP1 (BIND) [PMID 10766737, 11799067, 15525513, 15782160]; SCIN (BIND) [PMID 11799067, 15525513, 15782160]; SEC13 (BioGRID) [PMID 35253629]; SEC63 (BIND) [PMID 11799066, 11799067, 15525513, 15782160]; SELENBP1 (BIND) [PMID 11799066, 11799067, 15525513, 15706352, 15782160, 15861133]; SELENOF (BioGRID) [PMID 35253629]; SELENOH (BioGRID) [PMID 35253629]; SEPTIN7 (BioGRID) [PMID 35253629]; SEPTIN9 (BioGRID) [PMID 35253629]; SERF2 (BIND) [PMID 11799066, 11799067, 15525513, 15782160]; SERPINA1 (BIND) [PMID 11799067, 15525513, 15706352, 15782160]; SERPINB5 (BIND) [PMID 11799066, 11799067, 15525513]; SERPINB8 (BIND) [PMID 11799066, 11799067, 15525513].
E2F4 interacts with SERPINE1 (BIND) [PMID 11799067, 15525513, 15782160]; SF1 (BIND) [PMID 11799067, 15525513, 15782160]; SF3B1 (BioGRID) [PMID 35253629]; SF3B3 (BioGRID) [PMID 35253629]; SFI1 (BIND) [PMID 11799066, 11799067, 15525513, 15782160]; SGK1 (BIND) [PMID 11799066, 11799067, 15525513, 15782160]; SH3GL1 (BioGRID) [PMID 35253629]; SHC1 (BIND) [PMID 11799066, 11799067, 15525513, 15706352, 15782160, 15861133]; SHQ1 (BIND) [PMID 10766737, 11799067, 15525513, 15782160]; SIGLEC12 (BIND) [PMID 11799067, 15525513, 15782160]; SIN3A (BioGRID/HPRD) [PMID 17255939, 17612494]; SIPA1L1 (BIND/BioGRID) [PMID 11799067, 15525513, 15706352, 15782160, 35253629]; SLC10A3 (BIND) [PMID 11799066, 11799067, 15525513, 15782160]; SLC1A2 (BIND) [PMID 11799067, 15525513, 15782160]; SLC22A4 (BIND) [PMID 11799067, 15525513, 15706352, 15782160]; SLC22A5 (BIND) [PMID 11799067, 15525513, 15706352, 15782160]; SLC25A12 (BioGRID) [PMID 35253629]; SLC25A19 (BIND) [PMID 10766737, 11799066, 11799067, 15525513, 15782160]; SLC25A24 (BioGRID) [PMID 35253629]; SLC25A3 (BioGRID) [PMID 35253629]; SLC2A5 (BIND) [PMID 11799066, 11799067, 15525513, 15706352, 15782160, 15861133]; SLC35F6 (BIND) [PMID 11799067, 15525513, 15782160]; SLC37A1 (BIND) [PMID 15525513, 15782160]; SLC3A2 (BIND) [PMID 11799067, 15525513, 15782160]; SLC6A5 (BIND) [PMID 11799067, 15525513, 15782160].
E2F4 interacts with SLCO4A1 (BIND) [PMID 10766737, 11799067, 15525513, 15782160]; SLTM (BioGRID) [PMID 35253629]; SMAD3 (BioGRID/HPRD) [PMID 12150994]; SMAD4 (BioGRID/HPRD) [PMID 12150994, 35831314]; SMAP1 (BioGRID) [PMID 35253629]; SMARCA2 (HPRD) [PMID 12757710, 17255939]; SMARCA4 (BioGRID/HPRD) [PMID 17255939, 23082233]; SMARCA5 (BIND) [PMID 11799066]; SMARCB1 (BioGRID) [PMID 35253629]; SMARCC1 (BioGRID/HPRD) [PMID 17255939, 35253629]; SMARCC2 (BioGRID) [PMID 35253629]; SMARCE1 (BioGRID) [PMID 35253629]; SMU1 (BioGRID) [PMID 35253629]; SNAP29 (BIND) [PMID 11799066, 11799067, 15525513, 15782160]; SNRNP70 (BioGRID) [PMID 35253629]; SNRPA (BIND/BioGRID) [PMID 11799067, 15525513, 15782160, 35253629]; SNRPB2 (BioGRID) [PMID 35253629]; SNRPC (BIND) [PMID 11799066]; SNRPD1 (BioGRID) [PMID 35253629]; SNRPD2 (BIND/BioGRID) [PMID 11799067, 15525513, 15782160, 35253629]; SNRPD3 (BioGRID) [PMID 35253629]; SNRPF (BIND) [PMID 11799066, 11799067, 15525513, 15782160]; SNX1 (BIND) [PMID 11799066, 11799067, 15525513, 15782160]; SNX27 (BIND) [PMID 11799066, 11799067, 15525513, 15706352, 15782160, 15861133]; SNX3 (BIND) [PMID 11799066, 11799067, 15525513, 15782160].
E2F4 interacts with SOAT2 (BIND) [PMID 11799066, 11799067, 15525513, 15782160]; SOD1 (BIND) [PMID 15525513, 15782160]; SOD2 (BioGRID) [PMID 35253629]; SORBS3 (BioGRID) [PMID 35253629]; SP1 (BIND) [PMID 11799066, 11799067, 15525513, 15782160]; SP110 (BIND) [PMID 11799067, 15525513, 15782160]; SPAG4 (BIND) [PMID 10766737, 11799067, 15525513, 15782160]; SPATA13 (BIND) [PMID 11799067, 15525513, 15782160]; SPATS2 (BioGRID) [PMID 35253629]; SPEG (BIND) [PMID 11799067, 15525513, 15782160]; SPI1 (BIND) [PMID 11799067, 15525513, 15782160]; SPIB (BioGRID) [PMID 12748276]; SPIN1 (BioGRID) [PMID 35253629]; SPOUT1 (BioGRID) [PMID 35253629]; SPRR1A (BIND) [PMID 11799066, 11799067, 15525513, 15706352, 15782160, 15861133]; SPTBN4 (BIND) [PMID 11799067, 15525513, 15782160]; SRC (BIND) [PMID 10766737, 11799067, 15525513, 15782160]; SREBF1 (BIND) [PMID 10766737, 11799066, 11799067, 15525513, 15782160]; SREK1 (BioGRID) [PMID 35253629]; SRRM1 (BioGRID) [PMID 35253629]; SRSF11 (BioGRID) [PMID 35253629]; SRSF6 (BioGRID) [PMID 35253629]; SRSF7 (BioGRID) [PMID 35253629]; SSR3 (BIND) [PMID 10766737, 11799067, 15525513, 15782160]; SSRP1 (BioGRID) [PMID 35253629].
E2F4 interacts with ST7 (BIND) [PMID 11799067, 15525513, 15782160]; STAG2 (BIND) [PMID 11799066, 11799067, 15525513, 15782160]; STAR (BIND) [PMID 11799067, 15525513, 15706352, 15782160]; STAT3 (HPRD) [PMID 17255939]; STEAP2 (BIND) [PMID 11799067, 15525513, 15782160]; STIP1 (BioGRID) [PMID 35253629]; STK11IP (BIND) [PMID 11799067, 15525513, 15782160]; STX4 (BioGRID) [PMID 35253629]; STX7 (BioGRID) [PMID 35253629]; STYXL1 (BIND) [PMID 11799067, 15525513, 15782160]; SUMF2 (BioGRID) [PMID 35253629]; SUPT16H (BioGRID) [PMID 35253629]; SUSD2 (BIND) [PMID 11799066, 11799067, 15525513, 15782160]; SYK (BIND) [PMID 11799067, 15525513, 15782160]; SYNJ1 (BIND) [PMID 15525513, 15782160]; SYT8 (BIND) [PMID 11799067, 15525513, 15782160]; SYTL5 (BIND) [PMID 11799066, 11799067, 15525513, 15782160]; TADA3 (BIND) [PMID 10766737, 11799067, 15525513, 15782160]; TAF7 (BIND) [PMID 11799067, 15525513, 15706352, 15782160]; TAOK1 (BIND) [PMID 10766737, 11799066, 11799067, 15525513, 15782160]; TASOR2 (BIND/BioGRID) [PMID 10766737, 11799067, 15525513, 15782160, 35253629]; TBC1D1 (BIND) [PMID 10766737, 11799067, 15525513, 15782160]; TBC1D15 (BioGRID) [PMID 35253629]; TBC1D17 (BIND) [PMID 11799067, 15525513, 15782160]; TBC1D3 (BIND) [PMID 10766737, 11799066, 11799067, 15525513, 15782160].
E2F4 interacts with TBL1X (BIND) [PMID 11799066, 11799067, 15525513, 15782160]; TBL3 (BioGRID) [PMID 35253629]; TBX3 (BIND) [PMID 11799066, 11799067, 15525513, 15782160]; TBXA2R (BIND) [PMID 11799067, 15525513, 15782160]; TBXAS1 (BIND) [PMID 11799067, 15525513, 15782160]; TCERG1 (BioGRID) [PMID 35253629]; TCF12 (BIND) [PMID 11799066, 11799067, 15525513, 15782160]; TCF20 (BioGRID) [PMID 35253629]; TCF7 (BIND) [PMID 11799067, 15525513, 15706352, 15782160]; TCF7L2 (BIND) [PMID 10766737, 11799067, 15525513, 15782160]; TCN1 (BIND) [PMID 11799067, 15525513, 15782160]; TCP1 (BioGRID) [PMID 35253629]; TDRD3 (BioGRID) [PMID 35253629]; TDRKH (BioGRID) [PMID 35253629]; TEDC1 (BIND) [PMID 11799067, 15525513, 15706352, 15782160]; TELO2 (BIND) [PMID 11799067, 15525513, 15782160]; TERF2IP (BioGRID) [PMID 35253629]; TES (BIND) [PMID 11799067, 15525513, 15782160]; TFAM (BioGRID) [PMID 35253629]; TFAP4 (BioGRID) [PMID 35253629]; TFDP1 (BIND/IntAct/DIP/BioGRID/HPRD) [PMID 7892279, 7958924, 7958925, 8657117, 9199321, 9343408 and 7 more]; TFDP2 (BIND/IntAct/DIP/BioGRID) [PMID 8832394, 9144196, 9501179, 10090723, 16360038, 26186194 and 3 more]; TFDP3 (IntAct/BioGRID) [PMID 26186194, 28514442, 33961781]; TFEB (BIND) [PMID 11799066, 11799067, 15525513, 15782160]; TFF1 (BIND) [PMID 15525513, 15782160].
E2F4 interacts with TFPT (BIND) [PMID 11799067, 15525513, 15782160]; TGFB1 (BIND) [PMID 11799067, 15525513, 15782160]; TGFBR2 (BIND) [PMID 10766737, 11799067, 15525513, 15782160]; TGM3 (BIND) [PMID 10766737, 11799067, 15525513, 15782160]; THOC1 (BioGRID) [PMID 35253629]; THOC2 (BIND) [PMID 11799066, 11799067, 15525513, 15782160]; THOC5 (BioGRID) [PMID 35253629]; THOC7 (BioGRID) [PMID 35253629]; TIMP1 (BIND) [PMID 11799066, 11799067, 15525513, 15782160]; TIMP3 (BIND) [PMID 11799066, 11799067, 15525513, 15782160]; TKTL1 (BIND) [PMID 11799066, 11799067, 15525513, 15782160]; TLN1 (BioGRID) [PMID 35253629]; TM2D3 (BIND) [PMID 11799066, 11799067, 15525513, 15782160]; TM4SF4 (BIND) [PMID 10766737, 11799067, 15525513, 15782160]; TM9SF3 (BIND) [PMID 10766737, 11799067, 15525513, 15782160]; TMED1 (BioGRID) [PMID 35253629]; TMEFF1 (BIND) [PMID 11799067, 15525513, 15782160]; TMEM126A (BIND) [PMID 11799066]; TMEM187 (BIND) [PMID 11799066, 11799067, 15525513, 15782160]; TMEM41B (BIND) [PMID 11799067, 15525513, 15782160]; TMEM43 (BioGRID) [PMID 35253629]; TMEM50B (BIND) [PMID 15525513, 15782160]; TNC (BIND) [PMID 11799067, 15525513, 15782160]; TNF (BIND) [PMID 11799066, 11799067, 15525513, 15782160]; TNFAIP3 (BIND) [PMID 11799066, 11799067, 15525513, 15782160].
E2F4 interacts with TNFRSF10B (BIND) [PMID 11799067, 15525513, 15706352, 15782160]; TNFSF18 (BIND) [PMID 11799066, 11799067, 15525513, 15706352, 15782160, 15861133]; TNRC6A (BIND) [PMID 11799067, 15525513, 15782160]; TNS1 (BIND) [PMID 11799067, 15525513, 15782160]; TOM1 (BIND) [PMID 11799066, 11799067, 15525513, 15782160]; TOMM40 (BioGRID) [PMID 35253629]; TOMM5 (BioGRID) [PMID 35253629]; TOMM70 (BioGRID) [PMID 35253629]; TOP2A (BioGRID) [PMID 35253629]; TOPBP1 (BIND) [PMID 10766737, 11799067, 15525513, 15782160]; TOPORS (BIND) [PMID 11799067, 15525513, 15782160]; TOR1AIP1 (BioGRID) [PMID 35253629]; TP53BP1 (BIND/BioGRID) [PMID 9233764, 11799066, 11799067, 15525513, 15782160]; TP53BP2 (BIND) [PMID 11799066, 11799067, 15525513, 15706352, 15782160, 15861133]; TP53I3 (BIND) [PMID 11799067, 15525513, 15782160]; TP53INP1 (BIND) [PMID 11799067, 15525513, 15706352, 15782160]; TPD52 (BioGRID) [PMID 35253629]; TPX2 (BIND/BioGRID) [PMID 11799066, 35253629]; TRAF3 (BIND) [PMID 11799067, 15525513, 15706352, 15782160]; TRAF5 (BIND) [PMID 11799066, 11799067, 15525513, 15706352, 15782160, 15861133]; TRAFD1 (BioGRID) [PMID 35253629]; TRERF1 (BIND) [PMID 11799066, 11799067, 15525513, 15782160]; TREX1 (BIND) [PMID 10766737, 11799067, 15525513, 15782160]; TRIM13 (BIND) [PMID 11799067, 15525513, 15782160]; TRIM25 (BioGRID) [PMID 35253629].
E2F4 interacts with TRIM28 (BioGRID) [PMID 23060449]; TRIM5 (BIND) [PMID 11799067, 15525513, 15782160]; TRIM55 (BIND) [PMID 11799067, 15525513, 15706352, 15782160]; TRIM58 (BIND) [PMID 11799066, 11799067, 15525513, 15706352, 15782160, 15861133]; TRIM6 (BIND) [PMID 11799067, 15525513, 15782160]; TRMT6 (BIND) [PMID 10766737, 11799067, 15525513, 15782160]; TRRAP (BIND/IntAct/BioGRID/HPRD) [PMID 11418595, 11799067, 15525513, 15782160]; TSEN34 (BIND) [PMID 11799067, 15525513, 15782160]; TSGA10 (BIND) [PMID 11799067, 15525513, 15782160]; TSPAN32 (BIND) [PMID 11799067, 15525513, 15782160]; TSPO (BIND) [PMID 11799066, 11799067, 15525513, 15782160]; TTF1 (BIND) [PMID 11799067, 15525513, 15782160]; TTYH1 (BIND) [PMID 11799067, 15525513, 15782160]; TUFT1 (BIND) [PMID 11799066, 11799067, 15525513, 15706352, 15782160, 15861133]; TXNL1 (BioGRID) [PMID 35253629]; U2SURP (BioGRID) [PMID 35253629]; UBE2C (BIND) [PMID 11799066]; UBE2I (BIND) [PMID 11799067, 15525513, 15782160]; UBE2N (BioGRID) [PMID 35253629]; UBN1 (BioGRID) [PMID 23602572]; UBXN1 (BioGRID) [PMID 35253629]; UGGT1 (BioGRID) [PMID 35253629]; UHRF1 (BioGRID) [PMID 35253629]; ULBP3 (BIND) [PMID 11799066, 11799067, 15525513, 15782160]; UPF1 (BioGRID) [PMID 35253629].
E2F4 interacts with UQCC1 (BIND) [PMID 10766737, 11799067, 15525513, 15782160]; UQCR10 (BioGRID) [PMID 35253629]; URB1 (BIND) [PMID 15525513, 15782160]; URB1-AS1 (BIND) [PMID 15525513, 15782160]; USH2A (BIND) [PMID 15735762]; USP14 (BioGRID) [PMID 35253629]; USP2 (BioGRID) [PMID 35253629]; USP5 (BioGRID) [PMID 35253629]; USP7 (BioGRID) [PMID 35253629]; UTP14A (BioGRID) [PMID 35253629]; UTP3 (BioGRID) [PMID 35253629]; UVRAG (BIND) [PMID 11799067, 15525513, 15782160]; UXT (BIND) [PMID 12629508]; VGF (BIND) [PMID 11799067, 15525513, 15782160]; VHL (BIND) [PMID 10766737, 11799067, 15525513, 15782160]; VIM (BIND) [PMID 10766737, 11799067, 15525513, 15782160]; VPS72 (BIND) [PMID 11799066, 11799067, 15525513, 15706352, 15782160, 15861133]; WDHD1 (BIND) [PMID 11799067, 15525513, 15706352, 15782160]; WDR19 (BIND) [PMID 10766737, 11799067, 15525513, 15782160]; WDR5 (BioGRID) [PMID 35253629]; WDR70 (BioGRID) [PMID 35253629]; WDR76 (BIND) [PMID 11799066]; WEE1 (BIND) [PMID 11799067, 15525513, 15782160]; WNK1 (BIND) [PMID 11799066, 11799067, 15525513, 15782160]; WRNIP1 (BIND) [PMID 11799066, 11799067, 15525513, 15782160].
E2F4 interacts with WWP2 (BIND) [PMID 11799067, 15525513, 15782160]; XAB2 (BIND/BioGRID) [PMID 11799067, 15525513, 15782160, 35253629]; XBP1 (BIND) [PMID 11799066, 11799067, 15525513, 15782160]; XIAP (BIND) [PMID 11799066, 11799067, 15525513, 15782160]; XPA (BIND) [PMID 11799067, 15525513, 15782160]; XPO1 (BioGRID) [PMID 12860972, 22833565]; XPR1 (BIND) [PMID 11799066, 11799067, 15525513, 15706352, 15782160, 15861133]; XRCC1 (BioGRID) [PMID 35253629]; XRCC6 (BIND) [PMID 11799066, 11799067, 15525513, 15782160]; YME1L1 (BioGRID) [PMID 35253629]; YTHDC1 (BioGRID) [PMID 35253629]; YWHAH (BIND) [PMID 11799066, 11799067, 15525513, 15782160]; ZC3H11A (BioGRID) [PMID 35253629]; ZC3HAV1 (BioGRID) [PMID 35253629]; ZCRB1 (BioGRID) [PMID 35253629]; ZFAT (BIND) [PMID 11799067, 15525513, 15706352, 15782160]; ZFP91 (BioGRID) [PMID 35253629]; ZIC3 (BIND) [PMID 11799066, 11799067, 15525513, 15782160]; ZNF106 (BioGRID) [PMID 35253629]; ZNF160 (BIND) [PMID 11799066]; ZNF219 (BIND) [PMID 11799067, 15525513, 15706352, 15782160]; ZNF267 (BIND) [PMID 11799067, 15525513, 15782160]; ZNF302 (BIND) [PMID 11799067, 15525513, 15782160]; ZNF366 (BIND) [PMID 11799067, 15525513, 15706352, 15782160]; ZNF610 (BIND) [PMID 11799067, 15525513, 15782160].
E2F4 interacts with ZNF613 (BIND) [PMID 11799067, 15525513, 15782160]; ZNF687 (BIND) [PMID 11799066, 11799067, 15525513, 15706352, 15782160, 15861133]; ZNF880 (BIND) [PMID 11799067, 15525513, 15782160]; ZPR1 (BIND) [PMID 11799067, 15525513, 15782160].
E2F4 is in a complex with CCNA2 (CORUM) [PMID 12096339]; CCNE1 (CORUM) [PMID 12096339]; DNMT1 (CORUM) [PMID 12789259]; E2F5 (IntAct/CORUM) [PMID 12150994, 12789259, 14681455, 23842645, 35082292]; EP300 (CORUM) [PMID 12789259]; HDAC1 (CORUM) [PMID 12789259]; LIN37 (IntAct/CORUM) [PMID 14681455, 17671431, 23842645, 35082292]; LIN52 (IntAct/CORUM) [PMID 14681455, 17671431, 23842645, 35082292]; LIN54 (IntAct/CORUM) [PMID 14681455, 17671431, 23842645, 35082292]; LIN9 (IntAct/CORUM) [PMID 14681455, 17671431, 23842645, 35082292]; RB1 (CORUM) [PMID 9380698]; RBBP4 (IntAct/CORUM) [PMID 14681455, 17671431, 23842645, 35082292]; RBL1 (IntAct/CORUM) [PMID 12096339, 12150994, 14681455, 23842645, 35082292]; RBL2 (IntAct/CORUM) [PMID 12096339, 12789259, 14681455, 17671431, 23842645, 35082292]; SMAD3 (CORUM) [PMID 12150994]; SMAD4 (CORUM) [PMID 12150994]; SUV39H1 (CORUM) [PMID 12789259]; TFDP1 (IntAct/CORUM) [PMID 12150994, 14681455, 23842645, 27753528, 35082292]; TFDP2 (IntAct) [PMID 14681455, 23842645, 35082292].